Organism: Saccharomyces cerevisiae
Source: TFLink, small-scale evidence

Targets (3):
- PDR16 (phosphatidylinositol transporter): northern blot [Yeastract]; PMID 24170807, 11943786
- PDR5 (ATP-binding cassette multidrug transporter PDR5): northern blot [Yeastract]; PMID 24170807, 11943786
- ENA1 (Na(+)/Li(+)-exporting P-type ATPase ENA1): tag visualisation by enzyme assay [Yeastract]; PMID 9559673, 24170807

Transcription factor: HAL9 (Hal9p)
